acetoin biosynthesis III
Saccharomyces cerevisiae, YeastCyc, ConsensusPathDB

Genes (3):
PDC1 PDC5 PDC6
